# lateral element

Organism: Macaca mulatta
Source: Gene Ontology annotations
Aspect: cellular component
Evidence codes: IBA biological aspect of ancestor; IEA electronic annotation

A proteinaceous core found between sister chromatids during meiotic prophase.

Genes annotated directly (4):
- KASH5 (KASH domain containing 5): is active in, IBA | located in, IEA
- MEI4 (meiotic double-stranded break formation protein 4): is active in, IBA | located in, IEA
- SYCP2 (synaptonemal complex protein 2): is active in, IBA | located in, IEA
- SYCP2L (synaptonemal complex protein 2 like): is active in, IBA

Genes annotated directly: located in, IEA (9):
BLM, BRCA1, BRCA2, RAD21L1, RAD51, REC8, SMC1B, SMC3, STAG3

Identifier: GO:0000800
Synonyms: axial element
Parent terms: is a cellular anatomical structure; part of synaptonemal complex
